Organism: Drosophila melanogaster
Source: FlyEnrichr library GO Biological Process 2018
Set type: genes annotated to a Gene Ontology biological process

Genes (20):
Klf15 Cyp6g1 MtnB whd MtnD MtnE fh Hmt-1 List Ctr1B ZnT33D ZnT35C MtnA MTF-1 MtnC Grx1 Gclc ZnT41F TotA CG10505

Gene set: response to metal ion (GO:0010038)
